Organism: Homo sapiens
Source: ChEA3 tissue library, lung
Content: genes co-expressed with the factor in samples of this tissue

Co-expressed genes (300):
GOLGA4, APC, DNAJC13, OSBPL8, BMP2K, UACA, TRIP11, AKAP11, AFF4, UBR3, IL6ST, EPG5, CHD9, CALD1, CEP290, FNDC3B, EVI5, ATP2B4, GOLGB1, TRIP12, FILIP1L, USO1, KIF5B, RANBP2, CLIC4,
DDR2, LRP1, EIF2AK4, FMN1, EVC, ERC1, KIDINS220, CCDC88A, DOCK1, ZMAT3, CEP170, ATRX, CRYBG3, DMXL1, STAM2, CLOCK, WASHC4, SCAF11, ROCK2, ANKRD17, ZMYM4, SEPTIN11, TMEM131, FBN1, SEC31A,
RAB23, CCDC50, GALNT5, GNB4, WDFY3, PBRM1, AKAP9, TMTC3, ELK4, ATL3, BLTP1, DST, HIVEP1, TTC3, SNTB2, UBR1, MYO5A, ZFYVE16, MYLK, CAMSAP2, ACAP2, MYCBP2, PIK3C2A, PIK3CA, SKIC3,
CPED1, PARVA, MTR, DOP1A, PALM2AKAP2, PKD2, KIF13A, FNIP1, DICER1, SLK, PPP1R12A, ZFYVE9, TMTC1, HCFC2, COL6A3, CEP350, TLN2, BMPR2, NIN, SCN9A, ITGB1, SETX, COL12A1, PCNX1, MPDZ,
DDX6, SLF2, PICALM, BPTF, MAP4, UBR2, DIAPH2, RB1CC1, ARID5B, ARHGEF12, ASH1L, STAG1, RAI14, ZBED6, ARHGAP21, PALLD, SETD2, ANO4, ATG2B, MAN1A2, FYCO1, KMT2C, TMX3, SCAF8, WNK1,
LAMA4, PHACTR2, DHX29, MACF1, HIPK3, FAP, FAT1, NOTCH2, PCDHGA7, LPP, CDC42BPA, ZHX1, DKK3, RAB3GAP2, MFN1, PARD3B, CHRM2, UTRN, PTPRG, SPG11, RP11-474D14.2, RRBP1, BDP1, SLC4A4, PDE5A,
SMC5, ATP8B2, PCDHGA9, ITGA11, FAM114A1, PHF3, ANTXR1, ROCK1, TOR1AIP2, ERBIN, ADAMTS2, ENTPD7, CLIP3, AP3B1, RIC1, TCAF1, EDEM3, RNF169, TULP4, PRR14L, UPF2, PHC3, TRAK2, WDR11, SNX18,
KCTD4, BACE1, TRAPPC8, MAML2, WDR26, XRN1, MMP14, LTN1, BAZ2B, PURA, GREM1, LOX, SCYL2, USP24, CCDC186, ABCA1, SOS1, SAMD4A, WNT5A, CLTC, ZC3H11A, PCDHGB4, SLC8A1, FRMD6, EPB41L2,
PRRC2C, LTBP1, SGIP1, CDK13, APPL1, MED13L, FBXO38, MICAL2, MED13, FGD4, PCM1, FSTL1, FER, HIPK2, ANKRD26, PAM, VPS13D, PDGFRA, CH17-472G23.4, NF1, BOD1L1, EOGT, RBMS3, TASOR, ATP13A3,
VCPIP1, BIVM-ERCC5, AC008522.1, PGGT1B, GTF2A1, PIKFYVE, NBEAL1, CLASP1, ITPR2, GOPC, PARP4, TRPA1, RAB11FIP2, SNX19, HOOK3, RIF1, RAB3GAP1, NRSN1, JMJD1C, BCAT1, PTPN11, SENP6, SLFN12, PTPN13, TACC1,
NSD1, TRAPPC11, POLK, ZNF407, FN1, SVIL, USP34, KAT6B, GBF1, SH3PXD2A, ITGAV, TAOK1, SYNJ1, DPP4, HERC4, ARFGEF1, ZHX3, PRRX1, ANKRD50, DDAH1, GNG12, ZNF460, SMURF2, SPCS3, SNX29,
COPB2, FRMD4A, USP53, ARHGAP10, TNKS2, SACS, MFGE8, EIF4G3, ERCC6L2, ZBTB47, DNAAF9, PLCG2, STXBP5, CCDC102B, ZNF451, PPP2R3A, ZMYND11, NBPF19, EP300, CFAP97, TSC1, MAP1A, FARP1, CCDC80, PARP14

Transcription factor: EEA1 (early endosome antigen 1)
